microRNA set: DNAJB2
Species: Homo sapiens
Database: miEAA, NPInter mature

microRNAs (25):
- hsa-miR-105-3p
- hsa-miR-185-3p
- hsa-miR-18a-3p
- hsa-miR-18b-5p
- hsa-miR-1909-3p
- hsa-miR-2115-3p
- hsa-miR-22-3p
- hsa-miR-3194-5p
- hsa-miR-3529-5p
- hsa-miR-361-3p
- hsa-miR-362-3p
- hsa-miR-362-5p
- hsa-miR-379-3p
- hsa-miR-4254
- hsa-miR-4269
- hsa-miR-4306
- hsa-miR-4458
- hsa-miR-4644
- hsa-miR-4735-5p
- hsa-miR-494-3p
- hsa-miR-514a-3p
- hsa-miR-514b-3p
- hsa-miR-532-3p
- hsa-miR-552-3p
- hsa-miR-558
